Vinblastine
Homo sapiens, Harmonizome dataset HMDB Metabolites of Enzymes

Link: http://www.hmdb.ca/metabolites/HMDB14710
Set type: metabolite
Association: protein-metabolite associations by manual literature curation
Measurement: association by literature curation

Genes (11):
ABCC1, ABCC2, ABCB11, ABCC6, TUBB, CYP3A4, TUBA1A, SLC22A2, ABCB1, JUN, CYP2D6
